Organism: Homo sapiens
Source: Harmonizome dataset TargetScan Predicted Nonconserved microRNA Targets
Set type: microRNA
Association: target gene-microRNA associations predicted using nonconserved miRNA seed sequences
Measurement: association by computational motif search

Genes (348):
GARIN2, ZNF792, TRMT5, MRAP, ADPRH, SPATA31D3, SPATA31D4, FAM169BP, GEMIN2, KLHL31, RASGRF2, IBA57, CXCL13, ZNF543, DLD, SEC61A2, RNF168, NHERF4, TMEM177, DIP2A, MS4A3, PSMD9, SLC6A15, NBPF15, HTATIP2,
ZNF546, FIBP, ARHGEF39, IL31, CCR5, METTL15, LYZL6, ASPH, BCL2L14, CD69, KLRC2, SCARB2, MTFP1, NLRP1, PAPOLB, LRTOMT, ANKRD26, SLC37A2, CCR7, CD5L, RBCK1, PHKA1, FREM1, TMEM174, SAA4,
TXNRD3, PSMB9, AMIGO2, P2RX7, MED20, PRELID2, SAA2-SAA4, SSX2, ANO3, NBPF14, CHRM5, VPS37C, HCAR2, HCAR3, FPR3, SETD6, VAX1, PGGHG, SPAG8, LOC391003, KBTBD13, IL22RA1, CTU1, LINC02872, MAGOHB,
ANKZF1, TMEM50A, NBPF11, TTC19, PSMG3, SNX32, ARMC7, AP5Z1, FAM185A, ANKMY1, GJC3, PRAMEF19, PNPLA1, RPL28, ANKRD35, CHRNA10, NLRP2, MMP2, FBXW8, STARD13, NLRC5, PFAS, FAM178B, FRMPD4, BATF2,
BCKDK, KMO, PNPT1, ZC3H13, TACR1, FRMD1, NTF4, CES3, LEPROT, WSCD2, ANAPC15, ACCSL, CYP11B2, ZNF75D, MOB3A, LILRA2, RTP1, LILRA6, AIRIM, CALCOCO2, POM121C, TCTA, INTS15, MS4A6A, SARDH,
KRT85, GPR65, ERBB2, AGTRAP, DCPH1, PGC, SLA2, GPR39, CKLF, SFXN2, TIPE3, CD300LB, NOTCH2, MRPL15, POM121, DRC8, MRPL11, ZNF80, SELENON, DNAJC19, CCDC88B, SLC22A13, MAPKAPK2, SP5, COX7A2L,
BLOC1S3, IGFBP3, NBEAL2, SELENOV, ARHGAP40, CA12, ARRB1, MTMR6, PPIL2, TMEM63A, SIRT2, FUT7, NDUFA2, VPS35L, HSPB2, RAB3D, MUC2, KCNJ13, ZNF530, DOK1, GJC2, SLC46A2, NALF2, TRIM9, EHD1,
FOXL2NB, RIN3, DDR1, HES2, ROBO4, MDC1, MYL9, ACADS, FGB, ABLIM3, RAB37, DRD4, KCNH8, MCTP2, KCNH4, UBOX5, HSH2D, EPHA2, ELOB, IKBKG, TAPBP, PTGES2, TTLL10, METTL21A, ULBP1,
C3orf62, SCLY, ZNF559-ZNF177, LIG4, TNIP2, LIMA1, SPATA33, LAMTOR3, PARVG, ZDHHC8, FAM131C, ACTR10, SLC26A9, RCN3, NT5E, CYTH2, SCN4A, NMRK2, THAP3, C3orf80, ZSCAN22, P2RX6, MALL, CASKIN2, SLC1A5,
LIPH, TRIM65, FMO2, LINC02693, KLHDC7B, COX11, MAP3K13, NUP210, DUOX1, SYNDIG1L, KIF24, HHAT, TMEM132E-DT, ALG10B, ISX, KIAA0753, BSG, CYFIP2, PSG4, KCNA7, TMEM8B, PTPRB, LYRM9, TMLHE, OR13A1,
SPRTN, GABRP, CEP164, CDC20B, RFC5, CDH12, MRPL10, PSG1, AQP6, PSG8, C8orf33, FBXO48, GTF3C3, ZNF780B, SLC28A2, DNAH11, CFAP92, DRP2, GORASP1, DCAF4L1, PARP11, PLIN4, PCDH15, FIBIN, C11orf21,
TNFAIP2, LRRC46, PAGR1, BAIAP2L1, H1-10, TDG, PPP3R2, CST9, SMC2, CSF2RB, CRCP, LINC02908, GPRASP3, OPHN1, RP1, ARSD, LRRC37A3, DCTPP1, PPCDC, ARHGEF2, SECISBP2, NICN1, MTSS2, ZNF70, PGBDF,
STX18, UBA52, MRPS7, SLC39A8, NFATC1, ARPIN, TMPRSS11F, KNCN, SIT1, ERMN, SP3, ENDOD1, CARD8, ACP3, IGHMBP2, EFNA2, ODAPH, CLEC2B, APOBEC4, IL2RB, VPS33A, ZNF707, NAIF1, KCTD15, KRTAP5-4,
ZNF396, THOC6, SLC44A2, RASA3, TP53, LAMC2, RS1, TCF7, SORD, TIGD6, LVRN, CARS2, EPOP, ALDH4A1, NBPF3, HERC6, TMEM79, CCDC126, TMPRSS4, H4C13, MRPL30, SLC28A1, POLR1A

Gene set: hsa-miR-125a-5p
Link: http://www.targetscan.org/cgi-bin/targetscan/vert_70/targetscan.cgi?mirg=hsa-miR-125a-5p
